# positive regulation of aldosterone secretion (GO:2000860)

Organism: Homo sapiens
Source: miEAA, GO Annotations indirect mature

microRNAs (7):
- hsa-miR-6815-5p
- hsa-miR-335-5p
- hsa-miR-6865-5p
- hsa-miR-3125
- hsa-miR-6859-5p
- hsa-miR-3916
- hsa-miR-26b-5p
